NOX4 (Homo sapiens): relations recorded in curated interaction databases

NOX4 interacts with ACTBL2 (IntAct/BioGRID) [PMID 28514442]; BPIFB1 (BioGRID) [PMID 33961781]; CYBA (BioGRID) [PMID 36122532]; CYLD (BioGRID) [PMID 28751569]; HP (BioGRID) [PMID 33961781]; JCHAIN (BioGRID) [PMID 33961781]; MUC5B (BioGRID) [PMID 33961781]; MYO18A (IntAct/BioGRID) [PMID 28514442]; PIGR (BioGRID) [PMID 33961781]; PTPN11 (BioGRID) [PMID 19299420]; SIRPA (BioGRID) [PMID 19299420]; TLR4 (IntAct/HPRD) [PMID 15356101, 17064675].